microRNA set: GO0048268 clathrin coat assembly
Species: Mus musculus
Database: miEAA, miRWalk GO mature

microRNAs (17):
- mmu-miR-181a-5p
- mmu-miR-26a-5p
- mmu-miR-17-5p
- mmu-miR-24-3p
- mmu-miR-9-5p
- mmu-miR-149-5p
- mmu-miR-340-5p
- mmu-miR-155-5p
- mmu-miR-301b-3p
- mmu-miR-362-5p
- mmu-miR-7b-5p
- mmu-miR-324-3p
- mmu-miR-758-3p
- mmu-miR-136-5p
- mmu-miR-223-3p
- mmu-miR-124-3p
- mmu-miR-425-5p
